Organism: Xenopus laevis
Source: Alliance of Genome Resources disease annotations
Evidence codes: IEA electronic annotation

Associated genes (2):
- pigq.L (phosphatidylinositol glycan anchor biosynthesis class Q L homeolog): implicated via orthology, IEA based on PIGQ (Hsa)
- pigq.S (phosphatidylinositol glycan anchor biosynthesis class Q S homeolog): implicated via orthology, IEA based on PIGQ (Hsa)

Disease: multiple congenital anomalies-hypotonia-seizures syndrome 4
A multiple congenital anomalies-hypotonia-seizures syndrome characterized by onset in the first months of life of refractory seizures and severe global developmental delay that has material basis in homozygous or compound heterozygous mutation in the PIGQ gene on chromosome 16p13.3.
Identifier: DOID:0112213
Synonyms: DEE77; developmental and epileptic encephalopathy 77; early infantile epileptic encephalopathy 77; EIEE77; glycosylphosphatidylinositol biosynthesis defect 19; GPIBD19
Parent terms: is a early infantile epileptic encephalopathy; is a autosomal recessive disease; is a multiple congenital anomalies-hypotonia-seizures syndrome; is a developmental and epileptic encephalopathy; is a Glycosylphosphatidylinositol Deficiency
